ribose phosphate diphosphokinase complex
Candida albicans SC5314, Gene Ontology annotations

A protein complex having ribose phosphate diphosphokinase activity.

Identifier: GO:0002189
Synonyms: phosphoribosylpyrophosphate synthetase complex; PRPP synthetase complex
Parent terms: is a transferase complex, transferring phosphorus-containing groups
Aspect: cellular component
Evidence codes: IBA biological aspect of ancestor

Genes annotated directly (1):
- CAALFM_C500260WA (ribose phosphate diphosphokinase subunit): part of, IBA
